# GO0021575 hindbrain morphogenesis

Organism: Homo sapiens
Source: miEAA, miRWalk GO mature

microRNAs (13):
- hsa-let-7b-5p
- hsa-let-7d-5p
- hsa-miR-16-5p
- hsa-miR-186-5p
- hsa-miR-199b-5p
- hsa-miR-20a-5p
- hsa-miR-222-3p
- hsa-miR-23a-3p
- hsa-miR-296-3p
- hsa-miR-30c-5p
- hsa-miR-524-5p
- hsa-miR-877-3p
- hsa-miR-92a-3p
